gamma ray induced apoptosis decreased
Caenorhabditis elegans, WormBase phenotype annotations

Animals exhibit a decrease in the extent of activation of programmed cell death by exposure to the nucleic acid damaging agent, gamma irradiation, compared to control.

Identifier: WBPhenotype:0001896
Parent terms: is a apoptosis reduced; is a cell gamma ray response variant

Genes whose perturbation gives this phenotype (13):
- abcf-3 (ABC transporter domain-containing protein): (allele) WBPaper00045601
- ama-1 (DNA-directed RNA polymerase II subunit RPB1): (RNAi) WBPaper00044530
- cbp-1 (Protein cbp-1): (RNAi) WBPaper00033462
- cep-1 (Transcription factor cep-1): (RNAi) WBPaper00042387; (RNAi) WBPaper00041257
- egl-9 (Hypoxia-inducible factor prolyl hydroxylase): (allele) WBPaper00036343
- F45H10.2 (Cytochrome b-c1 complex subunit 8): (RNAi) WBPaper00041257
- garr-1 (putative H/ACA ribonucleoprotein complex subunit 1-like protein): (RNAi) WBPaper00041257
- gcn-1 (TOG domain-containing protein): (allele) WBPaper00045601
- mpk-1 (Mitogen-activated protein kinase mpk-1): (RNAi) WBPaper00044530
- pro-2 (Nucleolar complex protein 2 homolog): (allele) WBPaper00044530
- rpoa-2 (DNA-directed RNA polymerase I subunit RPA2 homolog): (allele) WBPaper00044530; (RNAi) WBPaper00044530
- ulp-3 (Ubiquitin-like protease family profile domain-containing protein): (allele) WBPaper00058667
- vhl-1 (von Hippel-Lindau tumor suppressor homolog): (allele) WBPaper00036343
